# reticular dysgenesis

Organism: Mus musculus
Source: Alliance of Genome Resources disease annotations
Evidence codes: IEA electronic annotation

A severe combined immunodeficiency that is the most severe form of SCID and has material basis in mutations in the gene encoding mitochondrial adenylate kinase 2. It is characterized by congenital agranulocytosis, lymphopenia, and lymphoid and thymic hypoplasia with absent cellular and humoral immunity functions.

Associated genes (1):
- Ak2 (adenylate kinase 2): implicated via orthology, IEA based on AK2 (Hsa), ak2 (Dre)

Identifier: DOID:0060020
Synonyms: aleukocytosis; congenital aleukia; De Vaal disease; DeVaal disease; Hematopoietic Hypoplasia, Generalized; immunoerythromyeloid hypoplasia
Parent terms: is a autosomal recessive disease; is a leukopenia; is a severe combined immunodeficiency
